gap junction channel activity involved in Purkinje myocyte-ventricular cardiac muscle cell electrical coupling
Homo sapiens, Gene Ontology annotations

A wide pore channel activity that enables a direct cytoplasmic connection from a Purkinje myocyte to a ventricular cardiac muscle cell. The gap junction passes electrical signals between the cells contributing to cardiac conduction.

Identifier: GO:0086079
Parent terms: is a gap junction channel activity involved in cardiac conduction electrical coupling
Aspect: molecular function
Evidence codes: NAS non-traceable author statement

Genes annotated directly (1):
- GJA5 (gap junction protein alpha 5): enables, NAS PMID:15044680
